Organism: Homo sapiens
Source: ChEA3 tissue library, heart
Content: genes co-expressed with the factor in samples of this tissue

Co-expressed genes (300):
MAPKAPK5, MCM9, ZNF557, FAM221A, TRAPPC2, ZNF426, UBR5, CCDC150, MAP3K4, ZNF430, ZNF788P, ZNF7, KIN, ZNF3, CHAF1B, PAXIP1, GON4L, ZFP82, ZNF714, ZNF431, ZBTB8B, ZNF782, ZNF250, TTF2, ZNF236,
P2RX4, ECD, MRPL42, NOL9, ZNF708, SMAD2, PLCB1, DZANK1, CNOT10, ZRANB3, SECISBP2, ZNF554, ZNF234, C12orf43, GTF3C3, ABRAXAS1, ZNF780A, SMYD4, GFOD2, TLK2, ZFP14, ZNF483, ZNF451, DCLRE1C, HAUS6,
HELB, RP11-449H3.3, ZNF268, ZNF793, CSPP1, ZFYVE26, PHLPP2, EMC3-AS1, CMSS1, USP45, KLF8, ZNF552, NVL, OXNAD1, ATAD2B, UMPS, NUP88, PIK3C3, ZSCAN29, ANKRD44, HTT, CEP43, UTP20, ELMO1, ZNF562,
HINFP, ZBTB8A, ANGEL2, ZNF737, ZNF595, ASB3, ZNF551, NEK5, SYNRG, SCAF8, SPICE1, THOC5, CEP112, WDFY2, DNAJC16, GEMIN5, FAM227A, ZPR1, RAD54L2, ZNF530, NUP160, CWF19L2, CHD6, C15orf40, ZNF445,
GABPB1, CCDC18, ARID2, HAP1, RBM26, BCAS4, PARP11, SPIB, B3GALNT2, TMEM33, SLC25A16, ZNF462, PHF20, NCOR1, PRDM15, CEP152, ANKRD17, BCL2L14, ZNF26, NAA16, ZNF568, ZNF141, RNFT2, CRX, ZNF321P,
S100PBP, EPC1, LEMD3, FOXP2, SLC60A2, ELP3, ZNF669, SMC6, USP8, GPALPP1, TIAM2, CEP89, MITD1, KLRD1, MSH3, HNRNPA1P54, ZNF273, RBBP5, MAGI3, TMEM213, CA5A, RPS20P22, CYB5R5, ZNF460, CCNC,
PRRG4, TRNAU1AP, AGO3, RAPGEF6, THRAP3, ZNF283, ZBTB35, ZKSCAN5, ZNF721, CEP350, OR7D2, TTC21B, SLC25A21, NUP155, PACRGL, MED17, SAG, RNF168, MCM8, ZSCAN20, SFI1, RUFY2, CENPC, SETD2, KIF6,
EMSY, ZNF407, INO80D, ZNF85, ZNF587, ATP6V0A2, PDS5B, ZNF674, NPFFR1, UTP15, ESCO1, HACE1, BIRC6, HPS4, ANKAR, KATNAL2, ZNF510, ZNF143, ZNF549, GNL3L, ZNF621, DIAPH2, MDN1, GIGYF2, COP1,
TUT4, U2SURP, ZNF490, MOGAT3, EML6, DCAF1, ZNF791, RP11-176H8.1, CNTRL, TRAF3IP2, CHD2, ZNF846, ORC2, TCEANC, DHX57, DENND4C, TFAP4, ZNF829, MRPS17P1, GPATCH2L, WDR70, NUP205, RSBN1, ZKSCAN3, UBXN7,
LARS1, SNIP1, TMEM212, NIPBL, KIR3DX1, MEIOC, SHISA9, MYO9A, TRAPPC8, ZNF396, MIER1, AHCTF1, ICE2, UNC13B, MTO1, SLC5A5, GYG2P1, ZNF623, SRFBP1, TPP2, MYCBP2, DFFA, PTPN7, ZNF543, MRE11,
ZBED6, METTL21A, RP11-648O15.1, TERF2, HAUS8, TBC1D31, MDM4, TMCO6, ARFGEF1, FIRRM, GDAP2, RFT1, MBD5, ZNF519, KMT2A, STRBP, IQGAP2, CCL22, OPRD1, HERC1, LRRC57, PAN3, ZNF207, SASS6, ACAP1,
DEPDC5, ZNF43, WDFY3, TAF2, TRABD2A, TBC1D8B, UBN2, PTPRG, TUBGCP4, RMP64, NBEAL1, ZNF124, POLD3, SLC10A7, CELF1, PRR14L, ZMYM4, SLC52A1, NCBP1, PARN, CDKL5, ERCC6L2, POLE2, SSTR2, NOM1

Transcription factor: ZNF101 (zinc finger protein 101)
